Organism: Rattus norvegicus
Source: miEAA, miRWalk GO mature

microRNAs (3):
- rno-miR-124-3p
- rno-miR-133a-3p
- rno-miR-29b-3p

microRNA set: GO0005201 extracellular matrix structural constituent
